Relations of Homo sapiens SLC13A3 in MSigDB transcription factor motif sets, through Pathway Commons

SLC13A3 has its expression controlled by MAZ.